Organism: Macaca mulatta
Source: Gene Ontology annotations
Aspect: biological process
Evidence codes: IBA biological aspect of ancestor; IEA electronic annotation

Genes annotated directly (3):
- LRRC8D (leucine rich repeat containing 8 VRAC subunit D): involved in, IEA
- SLC36A1 (solute carrier family 36 member 1): involved in, IEA
- SLC6A6 (solute carrier family 6 member 6): involved in, IEA; IBA

GO term: taurine transmembrane transport
The directed movement of taurine into, out of or within a cell, or between cells, by means of some agent such as a transporter or pore.
Identifier: GO:0015734
Parent terms: is a alkanesulfonate transmembrane transport; is a nitrogen compound transport
